Phenotype: resistance to chemicals: decreased (sphing-4-enine)
Species: Saccharomyces cerevisiae S288C
Database: Saccharomyces Genome Database phenotype annotations
Parent terms: is a resistance to chemicals: decreased

Genes whose perturbation gives this phenotype (1):
- DPL1 (sphinganine-1-phosphate aldolase DPL1): null, classical genetics PMID:9334171
